bronchiole development
Rattus norvegicus, Gene Ontology annotations

The biological process whose specific outcome is the progression of a bronchiole from an initial condition to its mature state. This process begins with the formation of the bronchiole and ends with the mature structure. A bronchiole is the first airway branch that no longer contains cartilage; it is a branch of the bronchi.

Identifier: GO:0060435
Parent terms: is a respiratory tube development; part of lung development
Child terms with annotated genes: bronchiole morphogenesis (1)
Aspect: biological process
Evidence codes: ISO sequence orthology; ISS sequence or structural similarity

Genes annotated directly (3):
- Hoxa5 (homeo box A5): acts upstream of or within, ISO
- Itgb6 (integrin subunit beta 6): acts upstream of or within, ISO
- Tcf21 (transcription factor 21): acts upstream of or within, ISO | involved in, ISS

Further genes annotated to more specific terms (1):
- Fgf10 (fibroblast growth factor 10)
